# oxidative stress resistance: decreased (paraquat)

Organism: Candida albicans SC5314
Source: Candida Genome Database phenotype annotations

Genes whose perturbation gives this phenotype (2):
- YFH1 (ferroxidase): null, homozygous diploid, classical genetics PMID:15469520
- SOD2 (superoxide dismutase): null, homozygous diploid, classical genetics PMID:12898709

Parent terms: is a oxidative stress resistance: decreased
